alcoholic
Homo sapiens, Harmonizome dataset GeneRIF Biological Term Annotations

Set type: biological term
Association: gene-biological term associations from literature-supported statements describing functions of genes
Measurement: association by literature curation

Genes (107):
ACSF3, ADH1B, ADIPOQ, ALDH1A1, ALDH2, ALPL, ANGPT2, ANKK1, APOB, CAV1, CCL2, CCL5, CD14, CFTR, CHI3L1, CLDN2, CNR1, CRP, CTLA4, CXCL8, CYP2E1, CYP3A4, DKK2, DRD1, DRD2,
EZH2, FCAR, FZD5, GABRB2, GABRB3, GHRL, GRIN1, GRIN2A, GRIN2D, GRM2, GSTP1, HAMP, HERPUD1, HFE, HGF, HMOX1, HSD11B1, HSPA1B, HTR1B, HTR2A, IFNG, IGF1, IGF1R, IGF2, IGF2R,
IL10, IL17A, IL1B, IL1RN, IL4, IL6, INSR, KRT8, LCN2, LEP, LEPR, LGALS3, MALAT1, MAOA, MAPK1, MAPK3, MIR21, MIR34A, MMP2, MPO, MSTN, MTHFR, MTTP, NAT2, NFKB1,
NGF, NQO2, OPRM1, PIAS3, PLAUR, PNPLA3, PPARA, PPARG, PRSS1, PRSS2, PRSS3, RETN, SAA1, SLC6A3, SLC6A4, SMAD3, SMPD1, SOD2, SPINK1, SPP1, ST6GAL1, STAT3, TAGLN3, TGFB1, TLR2,
TLR4, TLR9, TNF, TNFRSF12A, TNFRSF1A, TNFRSF1B, VDR
